# NR2C2

Organism: Homo sapiens
Source: Harmonizome dataset JASPAR Predicted Human Transcription Factor Targets 2025
Set type: transcription factor
Association: target gene-transcription factor associations predicted using known transcription factor binding site motifs
Measurement: association by computational motif search

nuclear receptor subfamily 2, group C, member 2. This gene encodes a protein that belongs to the nuclear hormone receptor family. Members of this family act as ligand-activated transcription factors and function in many biological processes such as development, cellular differentiation and homeostasis. The activated receptor/ligand complex is translocated to the nucleus where it binds to hormone response elements of target genes. The protein encoded by this gene plays a role in protecting cells from oxidative stress and damage induced by ionizing radiation. The lack of a similar gene in mouse results in growth retardation, severe spinal curvature, subfertility, premature aging, and prostatic intraepithelial neoplasia (PIN) development. Alternative splicing results in multiple transcript variants encoding different isoforms. [provided by RefSeq, Apr 2014] (NCBI Entrez Gene Database, 7182)

Genes (2500):
SYCE3, CHMP1A, SPATA33, TTLL8, ECHS1, SBNO2, GRK2, TSPYL2, CIMAP1A, KRTAP2-3, H4C15, GALP, KRTAP2-2, S1PR4, IGLON5, DKKL1, TMEM259, PRKD2, IL25, SSH1, H2AC11, LINC02762, TSPY10, PPP2R5C, GDNF,
STK4, NLRP4, SLC39A13-AS1, TINAGL1, TFPI, NXN, NANOS2, PRKCA, ATP5ME, POLRMT, EZR, RANBP17, CT45A8, DNAJC5, WDR24, DUT-AS1, TBC1D3G, EMC10, PDCD1, SURF1, MESD, CD37, CNRIP1, KCNH8, COX17,
ZNF212, POTEB3, PABIR2, LRP5, SSR4, ITM2C, KRT7, CASP7, IFNL3, CEACAM5, BPIFB2, SLC35G5, FA2H, TESMIN, GAL3ST3, TACR1, ANGPTL8, TBC1D3I, MPG, STRA8, NAPSA, SLC38A1, LEPROT, TYROBP, ENTPD7,
CLSTN1, TNFRSF10C, AMIGO1, TXNL1, CANT1, UCMA, AGPAT3, DNMT3L, SMIM29, H3C7, IGF2, LMBR1, FGF13, SLPI, C4B, C4A, SYNGAP1, IQUB, SARAF, DPP8, PRICKLE4, CLCN2, CDHR5, ZNF574, QARS1,
SLC4A2, INSR, NCF4, PTPRH, SHISA5, KLK13, SERPINC1, OLFM4, SLC48A1, PRSS56, PROC, PYGO2, SEC14L3, ALDH6A1, SMIM22, SEPTIN12, DNMT3B, CCER2, MYL11, CLEC4F, SCT, IL3RA, PPP1R12C, SGSH, MRPS34,
PPP1R18, NPRL3, DOK7, KLC3, PHF7, ADGRA1, SPNS1, NBPF10, FOXH1, TBC1D3, TBC1D3B, FAM20A, KRT8, BGN, SPANXA2, NRP1, RNF223, OGDHL, ALPP, ERICH4, NCAPG2, DIRAS1, NXPH4, PTGES3L-AARSD1, PTGES3L,
RUNDC1, PXDN, SLC9A5, SRL, TBC1D10B, MYPOP, MCPH1, USP37, PILRB, PPP1R14D, MOCOS, IGF2BP2, SCO2, TPGS1, ATG9B, LIN28A, NR5A1, GLMP, ATP5MC3, SLC30A2, FBXL19, KCNC4, DSN1, GDPD3, LACRT,
LDB2, PKMYT1, PGAP1, CHRM4, NDUFB8, PIM3, SPON2, PPAN-P2RY11, GNPDA1, CHRNG, GGT6, SFTPA2, USHBP1, NEUROG3, TAGLN2, ACTG1, FBXL15, TYW1B, MFSD6L, CT45A10, LIN52, RIBC2, SMC1B, PRR3, IL9R,
LIF, GOLGA2, ZNF296, SHOX, C1QTNF4, FAM110D, GLTPD2, PHF12, SNRPA, ACTL6B, GLIPR2, AGXT, ADCK2, ZNF761, POLR2H, FUT3, FAM174C, SPACA5, CYP4F22, TPPP2, MAGEB6B, CARM1, ZUP1, VDAC2, EPX,
DPEP3, IER3, ETF1, TTC39A, NDUFA7, RPS28, DYNC2I1, IRF7, SMURF1, MACF1, REEP4, HLA-DMA, TFR2, LTBR, PSG6, SLC39A4, UROC1, IQGAP1, PSAPL1, RGL3, ZNF579, TMEM60, CT45A7, MAGED4B, SKI,
SLC39A9, PPP1R16A, LY75-CD302, PASD1, NPPC, RNASE7, RTL6, CADM4, GABBR1, SRRM5, LGALS7B, CCDC88B, CD177, CDK5, MYDGF, SLC22A12, NECTIN1, STK24, FAM193B, NYNRIN, SMYD5, NANOS3, APOE, DENND10, KLHL35,
SND1, RHOD, LRP12, DSC3, CEACAM21, TBC1D3L, SYNGR4, TMEM143, CAMK1, TOP1MT, CABLES2, GOLGA6L7, POLR1D, LOXL2, MIA3, GSTT2B, FKBP2, SLC38A3, PRKCSH, MINDY4, HIF3A, HSPA12B, SLC38A10, COL1A2, CRELD2,
SEC24C, PFN1, ANKRD33B, SPEM1, YIPF2, APOC3, KIF1C, GLT6D1, CHRNA6, NR0B2, DGCR2, ZNF512B, MRGPRG, MYH3, CEND1, JDP2, RRAS, PNMA6A, CIB2, IDH3A, LRCH4, COL20A1, SIRT7, ZNF395, RBM3,
ASF1B, HSD3B7, SCGB1D1, PRRT2, OR56A5, POU6F1, SLURP2, SMOX, NDUFAB1, TRIM47, DHRS1, NOP9, FCMR, CYB5R1, ZNF843, CUTA, SLC25A35, PDGFC, APOA1, HID1, TRPM2, GGT1, FAM234A, CA4, FUOM,
AAMP, CCDC169-SOHLH2, SLC7A4, SLC23A1, MRPL30, TNFRSF1B, PHTF1, TMPRSS2, GDF15, DENND3, CCSER2, AQP12A, POLD1, LCN2, ALPK3, NTMT1, SMIM24, BHLHA9, TNNI3, ASTN1, IL23A, CELF3, NECAB3, PLPPR2, PRAMEF26,
BACC1, MRRF, VEGFA, TESK1, KLHL34, TTLL9, DUSP15, H1-0, MFSD8, MPZ, GPER1, UNC45B, CHAMP1, PNKD, PSMD2, OVOL1, VWA3B, MYBPH, TMEM8B, ARHGAP6, SMG1, PNPLA5, ARPIN-AP3S2, CEP152, DEFA4,
MRPL42, SLC44A3, TIAL1, MRPL41, NAGPA, CRB2, ERH, RASSF3, HOOK3, OR4D6, KLK9, KRI1, TIMM29, KRTAP5-7, PLAAT4, ITPA, TRIM52, HSPA4L, GPR179, WNT1, TP53INP1, TRIM6-TRIM34, NEFL, SRPRA, NRAS,
SLC7A6, PDXK, PRSS16, MYOM3, AURKAIP1, TCTA, ZNF160, ZNF708, PRR20E, SYT8, NKPD1, SDCBP2, COMTD1, SARS1, PENK, CHD6, TTLL10, TRIM26, NAXD, SCAF1, MZT2A, HES3, CPLX1, GAB4, NSMF,
PEA15, NATD1, SFXN5, SLC2A6, NRTN, LRP8, LCNL1, MT1H, TAC3, DIAPH1, SHISA7, MPP3, OR6M1, GARIN5A, RAB13, FNDC1, PKN1, ATP6V0C, GOLPH3, AADACL3, UBL5, DTX3, MLLT6, DUSP12, PRICKLE1,
RCCD1, MCOLN1, TMEM210, MTCH2, MRPL14, CCL15, RNF4, KIF11, IDE, S100A7, PGAP3, FZD9, MAU2, SUGP1, TMEM179, SERPINB1, FUNDC1, PROP1, MTMR9, TMEM82, VWA5B2, QTGAL, PHF2, GPATCH2L, PPFIA3,
CFAP418, RIPK3, COMMD9, NAV1, GOLT1A, BRAT1, SIRPB2, SERPINE2, AQP12B, B3GLCT, PSD2, SERPINE1, KLHL30, CLCF1, SPATC1, TRIM21, RBPMS2, VPREB3, KLK10, TMED7-TICAM2, EPPK1, NCCRP1, NHLRC1, PPARA, TMEM123,
ACTL10, PPARD, SLC18A3, DEFA1B, DEFA3, DEFA1, SYS1, GPNMB, EGFL6, CACNG4, PAQR4, LGALS13, TMEM89, MRPL37, GIMAP4, OSBPL10, MYO1F, TNFRSF4, APOBR, GAST, HPN, LOC107985101, HSDL1, DNAAF1, TICAM1,
PON3, SCD, LNX1, PLA2G4E, FRMD1, GPR151, CHEK2, GRAMD4, ZBTB44, ASS1, TBX5, EFS, PRKG2, ACTC1, GET4, YPEL4, CLDN19, GPLD1, CARD19, KRTAP10-11, EEF1AKMT3, CEBPB, SSTR3, LHCGR, RRP7A,
DRD4, ANTKMT, PRG2, SMIM33, NOTO, MYORG, RAB26, POC1B-GALNT4, CD22, CPNE1, REC8, FYCO1, CNIH3, MINK1, NTNG2, CPNE2, TSPAN32, LNX2, GGTLC3, PABPC4, FITM2, RBL1, PLXNB2, ST3GAL2, KDM6A,
INAFM1, TNNI2, CFAP43, PPY, ZNF616, CDH24, SLK, PLEKHN1, RAB3GAP2, ANKRD18B, GSDMD, GMNN, AQP5, LAMP1, OR4C5, PROX2, DDX56, ZNF609, BCL7C, STRN3, SP2, MPP2, FAM219B, KLK8, KIAA2013,
COX6A2, TTI1, RPRD1B, NOVA2, NIPAL4, RABEP1, CEMP1, SGK3, PIWIL1, H2BC4, SLC5A9, NEUROG1, SURF4, LHB, HDAC6, USP32, CMIP, HMG20A, MEDAG, MOGAT2, CACNA1F, NYAP1, FUS, RALGAPA2, NFYC,
SLC11A1, FAM131C, LCN12, LHFPL5, TMEM275, PEMT, DMAC2, PLEKHM1, CCDC120, GNRHR, MMP11, MMP28, MRPS6, PTPN20, SECTM1, TAPBP, PIGQ, NHLRC4, FOXM1, TULP3, BRD2, HSD17B10, CSPG4, CTNS, SHPK,
OR51F1, BPIFB4, BLVRA, ATP5PO, CRTAC1, PATL1, DNAJC22, CTNNA1, ITGB5, MAST2, NPY4R2, AMIGO2, N4BP1, TNS4, SLC16A13, BCAM, ZNF641, LARGE2, EML6, TPSG1, SOCS4, TBC1D25, NECTIN2, PTGR1, LIFR,
CALM3, TCEAL6, APOA2, EAF1, KIAA2012, CALHM1, METTL8, BAIAP2L1, HOMER2, LRCOL1, ESAM, CTAG1A, GOLGA6A, SLC25A31, IFT20, NT5C, IREB2, NR2C1, ALOX5AP, EOLA1, NFKB2, ATP6V0A1, TAFA5, MLXIPL, LAPTM5,
NEURL2, TRIM25, COL16A1, WASHC2A, ZRSR2, CA2, FOXRED1, ALG12, APRT, FCHSD1, KCNJ10, KRTAP5-11, LLGL1, ATP6V1B1, PRKAG1, CYTH2, DPEP2, VAMP7, GAREM2, NOP16, IFI30, RASL10B, P2RX1, DLK1, CFAP46,
RANBP10, HSD3B1, PTPRA, ZNF385A, HOXB1, TMEM164, ENTPD1, DCP2, TEX261, KIF9, SLC4A3, DND1, PHB2, EMG1, NELL2, CARD16, RBM14-RBM4, TP53TG5, SLC38A6, TRMT5, TBPL2, SLC6A1, ZNF197, DEAF1, PCDH10,
BACE2, BSX, ANKRD37, CXCL12, P3H3, EPS8L1, CDC42EP1, FAM221B, LHFPL3, TNS1, KANK2, SELENOK, CCRL2, LDOC1, MKKS, F2RL3, OR5M11, PLK5, AURKB, TRPV4, PAPPA, KCNMB4, SUCLG2, OR1E2, RPLP2,
LCE1E, ZWINT, AIFM2, SPPL2A, DNAJA4, ODF1, STX1A, BCR, MTA1, OR4F29, OR4F21, OR4F16, C1QTNF9B, NDRG3, TOPBP1, ZSWIM4, B3GNT7, GRK7, HNF1A, PABIR3, TPRN, HNRNPCL4, NUP160, CCDC154, SLC17A8,
VPS28, CNIH2, HINT2, CLIP3, CCM2L, LYSMD4, FCSK, RAD9B, GABRE, BMP1, CTDNEP1, CALB1, SEBOX, OTULIN-DT, MTARC2, LGALS16, FZD7, CDCA2, ARID3C, AWAT1, PARVB, SH3TC1, SCUBE3, CEACAM16, AREG,
MYO7B, SCN4A, ZP4, MMD2, LGALS14, RLBP1, GXYLT1, GDPGP1, ATP4B, RERG, PMPCB, GOLGA6L2, ZDHHC12, IFRD1, ZNF441, ACSL6, DERL1, KATNB1, ZNF320, MT1B, TGM6, USP48, MUSK, ART5, ANK1,
CD7, HSD17B8, TRAPPC8, KLK6, VILL, LCN9, NEMF, TNS2, LAYN, KLF4, RPIA, RNF103-CHMP3, PRDX5, UCN2, TCEAL1, HUS1, BICDL2, ITPR3, WDR25, TSLIG3A, SLC16A11, GTPBP3, ANO8, VNN1, RETN,
CLN3, STK16, DOLK, HADHA, VAX1, MRPL13, SMIM26, WDR1, PHYHIP, LCE3A, NUP188, LRRTM4, COLEC12, DNAJB5, ZNFX1, KNDC1, TRAPPC1, RAB5C, IQCF5, PSORS1C2, SUDS3, MKNK1, MOB3C, INTS8, PXDNL,
POU2F3, SEC14L4, CIMIP3, MBD4, SOS1, OR2AG1, MFSD12, NPHP1, TEX29, DNAL4, FBF1, PRKCZ, LMNB2, NAPRT, SLC49A3, AGBL2, SMIM7, NPTX1, AGAP5, KLHDC9, ING5, EOGT, CCNE1, PIMREG, ORAI2,
CRAT, HTR1B, HEBP1, UPF2, SH3GLB2, TCF23, MYBPC3, IRF9, OGFOD2, CARMIL1, TMIGD2, TIGD1, EIF4E2, STKLD1, LINGO1, RTN4, TEX35, LTBP3, ALG1, TMEM145, ANKRD9, RTEL1, KATNA1, OR7C2, WASF1,
CDC40, SPACA7, COMMD3-BMI1, SLC18A2, SLN, POLR2I, RPL39L, SELENOO, STPG3, SH2B1, PLA2G2C, SUMO2, PRR5-ARHGAP8, CCDC110, WSB2, TUT4, GALR2, PADI2, DRAXIN, SEC14L2, SAMD11, FCHO2, AGER, MAGI1, TSNAXIP1,
LIPF, SMIM44, EEF1B2, CT47B1, LCE3B, HS3ST6, ANKRD13A, PDE5A, MUC2, NPC1L1, KCNK13, SLC22A31, RXYLT1, PRR35, PPFIA4, CAPZB, ZNF57, SNX6, ARMC6, HCN4, VAV2, RCN3, SBK1, DUSP22, ALDH5A1,
ETV7, SSTR4, CNTNAP1, GJA8, KRTAP16-1, MAPKAPK3, TAS2R41, SLC45A4, GSDMA, WEE1, CEP295NL, GFRA4, IFFO1, FBXL22, DNAH3, HBZ, LAG3, ATXN7L2, TUSC2, FOXI2, NDUFA13, TSSK6, ROM1, CISH, PLK2,
OSBPL3, TEX13B, ZNF517, MRPL19, ADCK5, ANKRD35, BUB1, LRRFIP1, ARK2C, ANKDD1B, RXRB, LONP1, ZDHHC9, SLC27A1, ZFP36L2, KIRREL3, SLC39A7, USP6, MED27, EEIG1, PRR22, GLE1, SLC6A5, NDUFS3, MED13L,
NUDT19, ZNF250, SPACA5B, ELP2, SLC39A6, PDE1B, ACD, EDEM2, LATS1, TLE7, RFPL1, MT1F, TNFRSF13C, NDST1, PARP10, FBXL8, CCDC42, ITGB8, XAGE1A, CKB, DNAH9, GTF2IRD2B, DPF1, MYL12A, SYP,
GALNT15, TLX2, HSPA5, PCDH20, LMF2, EML3, TBCB, THEMIS2, BTBD6, NBPF12, GOLGA6L10, SAE1, OR1E1, SEMA4G, RAET1L, SH2B3, ABLIM1, PEAK1, ALKAL1, IL13RA1, PANK2, TRMT2A, NAT14, PCCB, TRAPPC6B,
GTF2H4, GUCA1ANB-GUCA1A, HSPB7, RBM15B, ZDHHC22, PRM2, SNAP25, GOT2, ETFB, SELENOP, MUC5B, ADNP2, SYCP2, GOLGA8G, SDF4, GLRX2, PRKACG, ZNF91, MGST2, RGL4, P2RX7, ROMO1, TSPAN18, VMA21, ZNG1A,
TMOD3, FIBCD1, ZCCHC17, UGT1A9, CLIC3, KRTAP10-2, NMT1, ATP2A1, SNRNP40, EIF4E, SESN1, CEP57L1, STK31, THOC7, SPDYE8, GPBP1L1, ITIH3, MYO19, LRTM2, MAJIN, LIME1, RIPOR1, ITGAX, AGRP, ZW10,
CCR7, CCNA2, DNPH1, LRRC23, BOLA3, F8A1, F8A2, RBM42, PEDS1, DAO, CRHR2, FKBPL, RASSF4, FAM90A1, LINC02854, TMEM278, SKIL, GJA4, LRRC38, ZNF724, DOLPP1, CLIC4, SLC24A4, ZNF700, SLC35D1,
MFSD2B, ACADM, TPSB2, RBM18, MAN2B2, CPT1B, FANCD2, CYP27B1, NAT16, FHDC1, HEG1, TNN, RAI14, CCDC136, XPA, APCS, OR10Q1, FUT6, THPO, IRAK1, MAML1, SLC22A17, KRTAP19-8, C1QTNF5, GP1BA,
GNL1, SOFU1, ZBTB43, CFAP73, CNOT6, GFM2, NSA2, ACSF2, PRMT2, SAMD10, ZFPM1, S100A4, S100A3, MTMR4, ZNF44, CRIPTO3, GGNBP2, SLC2A13, STAG2, HTRA1, PTAFR, ZXDC, SUPT7L, ZNF177, TBATA,
KCNK16, ZNF691, KBTBD8, COXFA4, NCR3LG1, SLC5A3, GATA3, ARHGEF25, ABHD11, DRAM2, HEXA, KLHL33, SLC25A20, LDLR, CCDC6, SSH2, ZSCAN5A, ADGRG5, ZDHHC7, DES, PRKCQ, HMOX2, SIGLEC15, KCNK4, SLC29A1,
STIMATE, STIMATE-MUSTN1, LONP2, TNFAIP1, GPR78, ERAP2, RCE1, C1RL, FASN, ASF1A, S100A1, TLDC2, OR13J1, CAPZA2, RHOQ, NPC2, TRNT1, MYZAP, ADAM11, CXADR, STEAP3, OR8U3, CIB1, GPR146, DUS1L,
UBFD1, EARS2, WNK2, ZNF492, FOXD3, KCNE5, IRF2BP2, KIRREL1, CEACAM19, MPHOSPH10, MCEE, CLEC4D, ASCC2, TULP4, TMEM217, TMEM217B, SDR39U1, PHGDH, PTMS, SNCA, DNAJB9, TH, KCTD13, MAP3K14, SOX14,
ST3GAL6, PIAS4, HGFAC, HINFP, GRIN2C, IRAG1, LY6H, PPP2R2C, PGP, TMEM132A, B4GALNT4, VMA22, GPR6, SYT2, APOC2, SEMA4B, MAP2K1, TIPIN, TUBB3, SHLD2, TOR4A, MAP4, NMRK2, MLST8, NCAPG,
FXYD6-FXYD2, CROCC2, GUCA1B, SUPT20HL2, ADCY8, ARHGAP12, RAB41, DYDC1, MARCHF10, NCR3, CDCA5, ZFPL1, TLE5, APLP2, ENTPD3, SLC35G3, TECPR1, CLYBL, PROSER3, HSPB6, CRYBB1, FREY1, BCL3, HELZ2, SLC41A1,
DNAJC27, GLT1D1, TBC1D2B, SH2D7, IL17REL, LMTK1, TTYH3, SGCD, MAP3K15, MARVELD3, EVPL, H2AB2, DST, BEND6, CCDC92, ARHGAP23, GARRE1, SNTG2, PKIA, KLRG1, ATF5, APLN, APOB, GNAZ, OR11H2,
PRDM15, SLC25A37, CCNL2, CRABP2, TMEM150C, HSD17B7, MTA3, ZXDA, STRN4, PSMB7, KCNT1, PUF60, SMPD1, CALN1, BUB1B-PAK6, VGLL2, PRB2, KLHDC8B, RDH13, LRRIQ3, FPGT, FPGT-TNNI3K, MAP4K5, OPN1MW3, SLC6A17,
DNAJC13, EIF4G3, MICALL1, ARHGAP42, LRBA, ZNF467, CAMK2N2, ADRB3, DISP2, AKR1B10, HOXB13, ABCG5, NGF, RHOXF2B, TINAG, PKP4, LARP1B, TATDN1, LIM2, HOOK2, SPEM2, ZNF865, NIBAN3, SEPTIN3, MGAT4A,
CCDC71L, LGALS1, PIGV, SYNGR3, SNRPD2, SERPINB9, FNIP1, TTF2, MAGEA1, MATCAP2, PCOLCE, SYN1, KIF13B, ARMCX4, IFITM2, CPVL, SLC25A2, DPM3, SYNDIG1, CUL7, TRAF6, RAG1, PCDH8, CEBPA, EPHA7,
TMED4, DPH1, LCE1D, FERMT1, ALG1L2, KLK12, RAB43, GALNT9, NOL7, CRACR2B, HCN2, RABGGTA, OGFR, COPS3, ZNF562, SOD2, FAF2, TDRD10, ENTPD6, ACKR3, TRIM49D2, GDAP2, SALL4, NCOA2, GMPPB,
HSDL2, CAMK1G, BEND5, EPS8L3, BCL11A, MRTFA, NOTCH2NLB, SULT1C4, AP2A1, MMAA, FBXL12, PRSS36, IGFN1, NFXL1, MYEOV, GSDMC, TGM2, OR1A1, TGFA, RASAL3, CAMK2G, SIGLEC8, SLC25A47, CYP11B1, S100A5,
RPS6, HSFX2, PRAMEF11, PRAMEF4, MRPL55, GAS2L1, ALPL, GTSE1, ADAT2, PEX3, CCL14, FLT3LG, CIRBP, PPP1R27, TREH, NSFL1C, AP2A2, CARD11, ZNF384, MAP1S, ZAR1L, HRNR, RNF20, CNTD1, COA3,
SYCE2, USF3, TBC1D28, HDAC10, BRICD5, WFDC2, SYNE3, SUSD3, SIGLEC11, BATF, CX3CL1, ABCC3, PGLYRP4, ENKD1, ATP6V1C1, DRICH1, VASP, SLC46A1, ZNF208, HDAC11, BIRC7, EIF2AK3, NLRP3, TMEM35A, PACSIN1,
PPP1R35, FGFR4, SRMS, FNDC11, SCGB1A1, PTGR2, PRSS50, HACL2, IDH3B, ZSCAN2, DGCR6L, UQCRB, PNLIPRP1, CDH15, SLCO1A2, GABRP, TAOK2, DLGAP5, ARHGEF16, FMNL1, VPS25, SNX31, RPP21, GJB4, ASNS,
CSTPP1, TACSTD2, SMAD4, LIG4, POLR3C, RNF115, CNTROB, SFRP2, PRAM1, CERS4, MBNL2, RMND5A, SUN2, RAB17, ZNF501, MIOX, PRPSAP1, RPL38, PERM1, VPS72, NFS1, TMPRSS13, GGTLC2, KLK15, OBP2A,
SYDE2, CCL28, IGSF1, AK8, XTBD1, KLKB1, PRODH2, OR8G3, LRMDA, SLC12A5, OXCT2, RTL8B, PTCD1, OR10G2, MAPK10, ORAI1, KANSL1, CRHBP, PINK1, SLA2, TIGD3, ZNRF2, DENND1C, KRTAP12-4, RBL2,
EME2, OPN1SW, ZNF665, CITED1, ALDH18A1, CLTCL1, MFGE8, IP6K2, PNMA8A, UHMK1, CCDC187, PLEKHF1, PMS2, AIMP2, ATOH8, TTR, SHBG, PIGZ, SPRED2, ENY2, SETMAR, BPIFA3, RNF207, SLC14A1, DUOX2,
DUOXA2, PEDS1-UBE2V1, SMARCD2, TC2N, CNOT4, LRRC51, CYP4A22, AASDH, CCM2, XPO6, CDC42SE1, CSE1L, BLNK, LAMA2, PLPP2, NUP62, KCNQ3, HNRNPL, DIPK1A, UBE2G2, SLC4A1AP, PIP5K1C, RTL5, CENPH, MPND,
BNIP3, CARD14, RPS14, FOXC1, USP39, GPKOW, COL26A1, TGFBR3L, F5, SKAP1, SP4, PPM1L, TRIM63, GJC2, UBE2S, UROD, MTG2, SYNDIG1L, PLVAP, NKX1-1, FXR2, OR5I1, HIGD1C, NOSTRIN, LGALS9C,
IER2, STX10, GUCY2D, PCDHB16, C1QTNF1, ZNF551, PITPNC1, TSC2, PTGS2, ADGRG7, L2HGDH, DMAC2L, PRR23C, EBNA1BP2, BAAT, KIAA1143, KIF15, FAM86B1, LDHA, ATP1A2, STOX2, EPRS1, REXO2, KPLCE, MUCL3,
ZBTB46, WFDC1, ATP5MF, ATP5MF-PTCD1, RBX1, STRIP2, CST4, WBP2NL, LRRC37A3, KLHL10, KRT82, HLA-C, PAIP2B, EMP3, REG3A, RMC1, RNF186, CHRNA4, NUDT1, MRM2, ABCC8, COASY, SCAF4, ID3, SYNGR1,
DCAF11, ATP13A2, SPATA2L, UNC5A, GJB6, HSD17B4, ARL15, CYCS, SLC16A3, NDUFS1, ADARB1, RNASE8, KCNB2, CCDC175, CLCNKB, OBSL1, SLC25A11, CCN4, MAPK9, TMEM233, TSPY2, ACY1, ABHD14B, CCDC17, ERVMER34-1,
SLC30A4, WHRN, SLC35G1, SPATA17, HPCA, KCTD5, MARCO, PDE4A, UBE2D3, CDRT15, ZNF260, GML, PPP3R2, PAM16, CATSPERD, GAPDH, ARSA, KHDRBS3, MPV17L2, MARCHF11, OPN1LW, RAX2, MXD4, ATP5F1B, IZUMO2,
YPEL5, MFSD2A, PCYT2, RBM15, IQCE, IL5RA, PIERCE1, GTF2F1, COQ8A, DLL1, SLC30A6, OR10T2, GCGR, SMPX, PDE4C, OST4, NSUN6, LRRC53, ACKR4, MIPEP, PRR23A, KCNJ5, RNF121, NUP54, KRTAP5-2,
POM121L12, KCNIP3, PRAMEF19, ATP2B4, ERN1, LPIN1, PRAME, NYX, INPP5E, AP5B1, GRAP2, ITGA7, OR2V1, VSIR, SPATA25, PDIA2, PLEKHG4B, CALML6, STX1B, SERPINA6, GNL3L, PRNP, IQGAP2, HSP90B1, LPCAT4,
PITPNM1, WDFY1, SLC60A1, RAB1A, SHD, TMEM47, ACCSL, FUBP3, SPANXB1, DOC2B, EDARADD, OR8B4, CRACR2A, ARMCX1, PGGHG, TFEB, IP6K1, UCN, SPINT1, POU4F2, LPCAT1, ZNF709, KANK3, ABHD17A, RCOR2,
PLCD1, IL12B, CHIT1, FASTKD5, FIBP, NAT8, DDX17, MRGPRD, ZC3H3, MNMIP1, HNRNPAB, AMPH, PRAMEF14, PTPMT1, CELF1, ADM2, CDAN1, SLC29A2, SPANXD, PYGB, MEIS3, FARP2, SBDS, TTC34, COX6A1,
EHMT2, ZNF705B, ABCC2, ZNF805, CSRP1, PLEKHH3, TTLL11, PRSS58, TBC1D7, SPMAP2L, ANO7, PALS2, CENPS-CORT, ARHGAP30, LHX4, LRRC74B, MEX3B, ERBB4, SPINK1, TCF7L2, PNPLA2, MTPAP, GRID1, RIMS4, CNKSR3,
MAGEA2B, CHCHD4, ZC3H4, NID1, ZNF570, RPL10A, MCFD2, NR1H4, NDUFB2, TEN1, SF3A3, SOAT2, ZNRF3, MT3, ATP2B1, OBP2B, MATN4, ASCL1, LHX8, SBK2, VIL1, SDR16C5, HSPA9, DMPK, MASP2,
RER1, NETO1, IQCN, SKIDA1, SFT2D3, PIK3CA, KRTAP26-1, SLC25A34, GPR148, KRT84, CLPSL2, RIMOC1, MATCAP1, TGFB1, RNF222, SF3B5, GZMH, PINX1, MAOB, CHRNB1, KIF5A, HIP1R, TMEM45B, PIGM, KRT36,
C5AR2, NT5DC1, BLACAT1, SH3D19, PILRA, ANO9, ACTR6, IGLL1, ZNF14, AP3S2, LIPT2-AS1, GPR25, MYOC, ZFR2, ZNF677, CARNMT1, NAGLU, DACT2, MTERF4, SZT2, MED8, MROH7, RELA, LRIG1, CREB3L3,
PIGL, P2RX4, ASDURF, RNF31, RSPO4, MOCS1, S100A7A, CA5A, CDHR4, RABL2B, AMT, GATD1, GGT7, CCAR2, MAGEA12, CSAG1, TMEM79, CSGALNACT1, SEC22B, CHGA, LCE2A, IKBKG, MAGEC1, NUP155, STEAP2,
CEP170B, LDHD, STING1, LRRC25, DNAJC17, CAPN11, UGT2B17, TMEM229B, MTCH1, PCDHGA5, MNT, NEXN, USH1C, CDPF1, TSTD1, FFAR2, ACOXL, ETNPPL, KIRREL2, ZNF133, CPNE6, DQX1, TBC1D26, NKX6-2, CDK14,
BFSP2, ST6GALNAC4, TXNRD1, CHCHD10, TBCEL, PRSS22, ZKSCAN2, HERPUD2, PGPEP1, ATP5F1E, FRMPD1, ODF2L, H1-8, IST1, BCS1L, LIN9, CDK2AP2, PAGE4, OPRM1, TAAR5, IGIP, COX10, SARM1, RNF123, INS,
ANKRD60, GPN3, KIFBP, TSLP, CCPG1, PIERCE2, NT5DC4, ITIH1, NBPF11, F7, COX7C, ZBTB48, CCDC116, OR10K2, MOGAT1, CFAP65, ZNF347, MCM7, APOL6, SYN3, GOLGA8R, GOLGA8O, SULT4A1, ZNF787, PAXBP1,
CCDC24, SRRM3, BPIFA2, ZNF519, SERPINA2, RLIG1, SYT12, DNAJC2, ECSCR, SH3BGRL, LCA5L, NUDT16, UBR4, GNL2, ABI2, DHX8, PPP4R1, TEX14, IGBP1C, JAGN1, LRRC15, VSIG2, ZGPAT, ADM5, IGSF21,
HYAL2, CCDC68, ITGAL, RINL, GSTA3, MROH6, FFAR4, SLC1A2, CD160, OR1N2, PRSS55, SCN5A, SERPINH1, TBX10, SSB, USP35, SOX13, CSNK2A2, LSR, FSCN2, JPH2, PRR23B, HAS3, OSR1, COL11A1,
TSPAN31, TARS3, EOLA2, FCN2, HMOX1, EPAS1, LEFTY1, KLHL29, SLC66A2, DPYSL2, PNMA2, MSLN, SAFB, SLC66A1, GRK6, MAGEA3, ANKRD65, FAM234B, CACNA1G, AP1AR, MMP21, ACTR3C, TENM3, SLC34A1, CMTR1,
BCL2L14, GPHN, INTS5, PRPF39, AP3B1, APOBEC3D, SPAG16, GLB1L, THAP5, PNPLA8, ADSS1, CXCR4, EFNA2, CELSR2, PPP1R16B, KDM4E, ABCC1, LCK, BLMH, MUC3B, CXXC1, LIMS2, SVEP1, PECR, DNAAF2,
LGR6, ZCWPW2, COL25A1, PRTFDC1, ADCY5, OR1N1, GK, AQP6, GM2A, MSANTD1, IL20RA, CD200, PADI1, SPDEF, ADAMTSL5, ZFP3, TBC1D10A, TONSL, TRIM27, SOX10, MATN1, LDLRAD1, LTB, WWC2, KRTAP24-1,
TUFM, FASTK, PPP5C, AACS, THADA, ITGB4, MRS2, PLA2G6, NCKAP1L, GPR42, RAB12, PHKG1, GHSR, ICAM3, ACTBL2, EXTL3, P3H4, FGF17, PLIN3, SMIM32, MYLK2, UPK3BL1, RPS21-DT, APOBEC3G, PLXNA3,
IRGC, NAA35, ZFP41, TCEAL7, CCNT1, KREMEN2, NXF2, NEK8, HIGD2A, RPL37, EIF3I, CCDC61, GRIK5, LINGO3, KCNK5, SPAM1, STAG3, ASPRV1, NAIP, ZNF487, RIPPLY1, CYP11B2, EPOR, B4GALT1, ARF1,
NACAD, OTOP1, PRR23D2, TAF1L, WARS1, LRRC47, NOTUM, B3GNT8, HPSE, AJM1, SPSB3, EPS15, PYCR2, FZD2, STX16, AVPI1, PRTG, MAMSTR, TIPE2, SPOP, MX2, TSC1, TTC24, GNAT1, PBK,
TMEM198, ADM, SHTN1, STMN3, TGIF2-RAB5IF, GPR107, CDC26, CCDC66, HSPB2, STARD6, STAP2, ARHGAP9, SGCB, INSYN1, GINS1, ABHD12, GRB7, SHCBP1L, PLLP, PEX11A, WDR93, VAV3, TMPRSS5, CD1E, LIAT1,
MS4A12, METAP1, ACAP1, KSR1, PIGW, LDLRAD3, ACER1, AKAP9, NOP14, PPP1R14B, SCNN1A, PIKFYVE, LEMD3, TTPA, MCAT, TFDP2, BACE1, TAS2R40, PSMD8, TBX21, FOXRED2, NT5C3B, SPATA6, TMEM178B, TCF7,
CHSY3, SLC25A22, OR11L1, INPP5F, KCNC1, DRD5, GADD45B, USH1G, KRABD5, MEGF9, BTBD16, TMEM81, TTC31, AKTIP, TEFM, MYSM1, SAMD14, PLD2, CRYGA, CDC42, PDCL, THSD8, RNF175, IDNK, TMEM50B,
ATG4D, SLIT3, MRPL16, PELI1, EGFL7, MOSPD1, ZSCAN10, SLC34A3, MRPL36, ODAD2, PAX7, CCNK, SETD3, BCOR, AOPEP, MN1, AGAP9, ADNP, RPS6KA1, DHRS11, PRSS3, MYL6, POC1B, FBXL6, FBXO42,
SZRD1, ZNF232, SORT1, KRTAP1-5, CLEC4M, STRN, STAT5A, FKRP, KANK4, GPX1, IGFALS, MANSC1, PABPC3, ZNF527, GSX1, ADTRP, SYTL4, FAM43A, TTC36, PIGS, YWHAZ, FPGS, LSM14A, ZNF550, FUCA1,
RUNX3, DPYD, RGL2, VSIG8, OAS1, KMT5A, MMP12, C2CD2L, BAZ1B, PRR30, FOXN1, TMEM208, LGALS3, INO80D, BEND2, PDLIM2, DPYSL3, RILPL1, HOXB8, LKAAEAR1, RNFT1, PYGL, DHDH, NAA11, OR1S2,
UBL4A, GPR26, ZNRD2, TSPY8, TSPY4, TSPY9, XPO5, PRRX2, PRDM16, HS3ST4, POLR1A, MDH2, NCK2, OXER1, DHX37, NPDC1, CD79A, RRP15, LBX2, NRN1, POLR2K, GPCPD1, SARDH, TESK2, HNRNPC

Link: https://ncbi.nlm.nih.gov/gene/7182
